Organism: Mus musculus
Source: Gene Ontology annotations
Aspect: biological process
Further genes annotated only to more specific terms: 493
Evidence codes: IMP mutant phenotype; ISS sequence or structural similarity

Genes annotated directly (3):
- Parvb (parvin, beta): involved in, ISS
- Qrich2 (glutamine rich 2): involved in, IMP PMID:30683861
- Rac3 (Rac family small GTPase 3): involved in, ISS

GO term: cell projection assembly
Formation of a prolongation or process extending from a cell, e.g. a flagellum or axon.
Identifier: GO:0030031
Synonyms: formation of a cell surface projection
Parent terms: is a cellular component assembly; is a cell projection organization
Child terms with annotated genes: plasma membrane bounded cell projection assembly (494)
